Organism: Homo sapiens
Source: miEAA, GO Annotations indirect mature

microRNAs (76):
hsa-miR-548az-3p hsa-miR-186-5p hsa-let-7a-5p hsa-miR-4676-5p hsa-miR-6129 hsa-miR-8085 hsa-miR-4789-3p hsa-miR-6133 hsa-miR-25-3p hsa-miR-4495 hsa-miR-149-3p hsa-let-7f-5p hsa-miR-548e-3p hsa-miR-4510 hsa-miR-6785-5p hsa-let-7b-5p hsa-let-7c-5p hsa-miR-30c-5p hsa-miR-1249-5p hsa-miR-4739 hsa-miR-6797-5p hsa-miR-511-3p hsa-miR-874-3p hsa-miR-548ar-3p hsa-miR-548f-3p
hsa-miR-6754-5p hsa-miR-3133 hsa-miR-8485 hsa-miR-127-5p hsa-miR-6884-3p hsa-miR-30d-5p hsa-miR-3171 hsa-miR-4781-5p hsa-miR-671-5p hsa-miR-329-3p hsa-miR-30e-5p hsa-miR-362-3p hsa-miR-32-5p hsa-miR-6127 hsa-miR-26b-5p hsa-miR-5582-3p hsa-miR-30a-5p hsa-miR-6883-5p hsa-miR-6731-5p hsa-miR-4270 hsa-miR-3941 hsa-miR-1321 hsa-miR-3157-3p hsa-miR-142-3p hsa-miR-216b-3p
hsa-miR-4728-5p hsa-miR-15b-5p hsa-miR-3185 hsa-miR-31-5p hsa-miR-6130 hsa-miR-944 hsa-miR-223-5p hsa-miR-92a-3p hsa-miR-100-5p hsa-miR-197-3p hsa-miR-568 hsa-miR-221-3p hsa-miR-6886-3p hsa-miR-92b-3p hsa-miR-1226-3p hsa-miR-4441 hsa-miR-4786-3p hsa-miR-30b-5p hsa-miR-484 hsa-miR-548a-3p hsa-miR-651-3p hsa-miR-4733-3p hsa-miR-6760-5p hsa-miR-4756-5p hsa-miR-575
hsa-miR-938

microRNA set: calcium ion transport from cytosol to endoplasmic reticulum (GO:1903515)
